Organism: Aspergillus nidulans FGSC A4
Source: Gene Ontology annotations
Aspect: biological process
Evidence codes: IBA biological aspect of ancestor

Genes annotated directly (2):
- ANIA_07566 (RNA exonuclease): involved in, IBA
- rex3 (protein rex3): involved in, IBA

Further genes annotated to more specific terms (11):
ANIA_03657 ANIA_03812 ANIA_04617 ANIA_05001 ANIA_06111 ANIA_06244 ANIA_06266 ANIA_10348 ANIA_10406 ANIA_11250 rps21

GO term: rRNA 3'-end processing
Any process involved in forming the mature 3' end of an rRNA molecule.
Identifier: GO:0031125
Synonyms: rRNA 3' end processing
Parent terms: is a rRNA processing; is a RNA 3'-end processing
Child terms with annotated genes: endonucleolytic cleavage to generate mature 3'-end of SSU-rRNA from (SSU-rRNA, 5.8S rRNA, LSU-rRNA) (2); exonucleolytic trimming to generate mature 3'-end of 5.8S rRNA from tricistronic rRNA transcript (SSU-rRNA, 5.8S rRNA, LSU-rRNA) (9)
